Organism: Homo sapiens
Source: TransmiR v3, ChIP-seq

Level 1: binding at a predicted promoter (5):
hsa-mir-12136, hsa-mir-8089, hsa-mir-10396a, hsa-mir-3648-2, hsa-mir-8078

Transcription factor: MBD3L2 (methyl-CpG binding domain protein 3 like 2)
